# Carcinoma ovarian serous

Organism: Homo sapiens
Source: miEAA, MNDR precursor

microRNAs (9):
hsa-mir-1236 hsa-mir-182 hsa-mir-30a hsa-mir-30e hsa-mir-483 hsa-mir-505 hsa-mir-508 hsa-mir-509-1 hsa-mir-510
